ZBTB1 (zinc finger and BTB domain containing 1)
Homo sapiens, ChEA3 tissue library, liver

Content: genes co-expressed with the factor in samples of this tissue

Co-expressed genes (300):
DENND6A, RASA2, TMF1, STK4, ARAP2, KLHL28, CYLD, RLF, ZDHHC20, CTDSPL2, NSD3, MAP4K5, TMOD3, NIN, DNAJB14, HDAC9, STK17B, SAMD8, CUL5, SNRK, CREB1, ZNF654, CSNK1A1, DNAJC27, IDS,
PIK3C3, RASGRP1, TIPARP, TANC2, FYTTD1, ADSS2, USP28, GNB4, HECA, ZNF845, C21orf91, GPR68, OGFRL1, RAB8B, TAOK1, DYRK2, CTTNBP2NL, PPP2R5E, SPTY2D1, UBXN7, PMAIP1, RIC1, ZNF699, SLC71A1, UHRF2,
TOX, IQGAP1, LNPEP, MFAP3, ERBIN, SIGLEC17P, SLK, ESYT2, RUNX2, SOCS4, DDX5, TNKS2, TOGARAM1, CEP85L, DPP8, PRICKLE2, KAT6B, RP11-705C15.2, DNAI4, BCORP1, ZNF800, CCSER2, TMEM67, G2E3, PTEN,
PRDM4, SPRY2, PTPN22, CTD-2245F17.3, STK17A, TASOR, SLC4A7, TTBK2, EXOC5, DNAL1, JAK1, RP11-382A20.3, IKZF2, KLHL24, SPTLC1, BZW1, RAB11FIP2, AP5M1, EDRF1, ROCK1, STAG1, ARF6, DDX6, ZNF548, ZBTB38,
MCPH1, TNFAIP8, C3orf38, NBEA, FAM13B, ZMYM4, ZNF708, MYLIP, MED17, WDR47, PPP1R12A, HYCC2, PRDM2, OBI1, ZBED5, ZBTB11, CCSAP, PPP3CC, SMARCA5, SACM1L, ZNF721, RC3H2, MYBL1, RECQL, TULP4,
GLCCI1, API5, DIS3, PCNX4, GUCY1A2, SLFN12, GPR65, GNG2, IKZF3, FBXO33, RNF2, USP47, CAB39, GABPA, ZNF141, ATM, UVRAG, CDC14A, AKAP11, LRIF1, ETS1, PDS5B, ZNF45, STXBP5, RB1,
ATL3, MAML2, PLEKHA2, TRIP11, SPTLC2, CLDND1, SMC5, ARK2N, ZNF225, AKAP10, PCNX1, ZNF260, SAP30, ANKIB1, RBAK, IRAK3, CTD-2331H12.8, SUSD6, BTG2, POLK, AKAP13, RASA1, KIF27, TMEM87A, AOAH,
S100PBP, FOXN3, ZCCHC18, PRKD3, BBX, ZNF286A, PHC3, SAMD3, CBL, RESF1, ZNF184, RSBN1, LRRC49, RAB21, CRY1, CDK17, EMSY, RGS2, FAM53C, TRGV8, HERC4, YLPM1, PRKCH, TMED8, SECISBP2L,
MCTP2, TOP2B, MINDY2, GPATCH2L, CSNK1G1, INPP4A, PPP2R2B, ADAM17, SBF2, RCBTB2, LRRC63, CEP170, KDM5A, ZNF148, PTPN4, ACAP2, CD160, SLC71A2, YAP1, BTG1, ANKRD13C, TC2N, ADAM10, RYK, ZNF571,
RAB6A, NFKBIA, NCK1, PJA2, USP25, NSUN3, PIK3CD, DOCK10, CD69, LCORL, FGFR1OP2, ZNF525, ZNF470, RNF169, LCOR, FBXL3, WAPL, DDHD2, SMG1P2, CALM1, CYRIB, CYSLTR2, ZC3H12C, LRRC37B, THAP12,
FAM231D, ZSCAN12, BIRC2, ELMO2, PPP1CB, RPS6KB1, AKT3, MRPS31P4, BCLAF3, ZNF805, CD244, REST, BICD1, SIDT1, TRDJ2, TOMM20P2, ZNF549, DOCK1, ZNF555, RHOH, ACTR2, SLFN5, SASH3, SEPTIN7, CBFB,
MCMBP, ZNF322, TBC1D23, CD48, FTH1P22, GYG1, RNF38, RP5-1021I20.4, TRGV9, RGS1, ZNF831, TRGJP1, ANXA2R, PGM2L1, DPY19L4, ZNF701, SKIL, TRGV3, ZNF267, DTWD1, ZNF404, PPP6R3, PHF20, XYLT1, MAP9
